# GOBP_1_PHOSPHATIDYL_1D_MYO_INOSITOL_4_5_BISPHOSPHATE_BIOSYNTHETIC_PROCESS

Organism: Mus musculus
Source: MSigDB 2026.2.Mm, GO biological process

1-phosphatidyl-1D-myo-inositol 4,5-bisphosphate biosynthetic process

Members (8):
Pitpnm1 Pip4k2c Pip4k2a Pitpnc1 Plch2 Pip4k2b Pitpnm2 Dgkh

Exact source: GO:1902635
